Pathway: Cimetidine Metabolism Pathway
Species: Mus musculus
Database: PathWhiz, Enrichment Map gene sets
Identifier: PW000593
Note: members projected from human orthologs

Genes (1):
Hrh2
